Organism: Homo sapiens
Source: Harmonizome dataset NURSA Protein Complexes
Set type: protein complex
Association: protein-protein complex associations by identification of protein in complex recovered using IP-MS
Measurement: protein complex by immuno-precipitation followed by mass spectrometry

Genes (245):
TUBB, RCN1, CCT4, SAMD15, TPM3, TRIM28, PLEKHG4, TAF10, PDS5A, RUVBL1, HSPA5, HNRNPA3, XPO1, NF1, MYL12A, U2AF1, NIBAN2, MAGED2, RFC4, SEPTIN9, HLA-G, WDR5, LILRB2, RPLP0, GATAD2B,
SFPQ, PUF60, CCAR2, RBP7, TRIP13, VASP, TAF15, ANXA1, DDB1, TUBA1B, DHX9, EEF1A2, TMOD3, WDR82, SLC45A1, CNOT3, MCF2L2, DDX39A, MARS1, NACA, TOP2A, RIF1, SMARCA4, DSG1, EIF3H,
UBAP2L, DCD, HNRNPF, RPL21, CTTN, YWHAB, CHERP, ORC3, DNAJA1, HSP90AA1, FANCI, CNOT10, WASHC2A, TUBB6, DDIT4, CLASP2, PPIB, RFC3, HNRNPA1, NDRG1, CNOT1, RRM2, CPSF7, MAP2K2, KHDRBS1,
TENT2, PDXDC1, DPYSL2, HSPA1L, SPTAN1, PCBP2, RPL4, GAPDH, RACGAP1, LUC7L3, TKT, RPL7A, IMPDH2, ENO3, ACTC1, LMO7, POLD1, TRIM25, EIF4A2, NUP153, AIP, ANLN, GCN1, NOP9, FIP1L1,
MYH9, UBA1, EIF2S1, HDLBP, TARDBP, CCT8, ENO1, SMC2, PLEC, GTF2I, HLTF, HRNR, IPO8, HNRNPU, EPRS1, RPL14, ANXA2, DDX5, RANBP2, KIF26A, RANGAP1, LAS1L, PCBP1, TUBA3E, DYNC1LI2,
EIF6, RFC2, EIF4G1, RPL7, HNRNPK, EEF1A1, PLEKHA7, CCT6A, YY1, FLNA, YWHAZ, KPNB1, RIC8A, SMARCA1, DNM2, CKAP5, SMARCC2, TMSB4X, FEN1, DIAPH1, CLASP1, GTF3C5, ACTB, POLDIP3, TPR,
IQGAP1, PATL1, MTA2, USO1, HSPD1, DYNC1H1, RPL8, DIAPH3, DDX17, H1-1, COPZ1, DIDO1, PRPF6, RAD50, TPI1, HSPA1B, CAND1, EP400, LDHB, ELAVL1, ABCA13, VPS13C, ALDOA, RBBP4, LARS1,
SLC27A1, PDIA6, ACSL5, HNRNPM, EIF3F, STAT3, EXOSC6, MATR3, LMNA, ACTL6A, PARP1, U2SURP, RARS1, SRP68, YWHAQ, HSPA8, RPL13, RBMXL1, DSP, TMPO, GLI1, PHGDH, DHX15, ENAH, EIF4A1,
HSP90B1, TOP2B, TCOF1, TCERG1, NUMA1, RPL3, DOCK7, PRKDC, RBM39, HNRNPD, NUP214, RPL19, TRRAP, CCT3, SMC1A, RBM4, PICALM, PTBP1, SET, EIF4A3, ARHGEF2, RGPD3, NUDC, YWHAG, CTNND1,
RPS8, ARHGAP23, MSH2, TUBB4B, VIM, FASN, PRDX6, KIFC1, TLN1, SMC3, MOB1A, HSP90AB1, GNL3L, GTF3C2, HSPB1, KIF23, CNOT11, HDAC1, RPS27A, LDHA

Set: BL1794 (BCL11A)
